# thin hypodermis

Organism: Mus musculus
Source: Mouse Genome Informatics, Mammalian Phenotype annotations of single-gene genotypes

reduced thickness of the irregular layer of loose connective tissue containing fibroblasts, adipose cells, and macrophages, that is immediately deep to the skin and superficial to the deep fascia

Genes whose perturbation gives this phenotype (4):
- Akt1 (Akt serine/threonine kinase 1): Akt1<tm1Hem>/Akt1<tm1Hem> PMID:15713628
- Cbs (cystathionine beta-synthase): Cbs<tm1Unc>/Cbs<tm1Unc> PMID:15386278
- Hr (Hr, lysine demethylase and nuclear receptor corepressor): Hr<USP>/Hr<USP> PMID:15665986
- Ppard (peroxisome proliferator activator receptor delta): Ppard<tm1Wwah>/Ppard<tm1Wwah> PMID:15713628

Identifier: MP:0004126
Parent terms: is a abnormal hypodermis morphology
